Organism: Xenopus tropicalis
Source: Alliance of Genome Resources disease annotations
Evidence codes: IEA electronic annotation

Associated genes (1):
- pygl (phosphorylase, glycogen, liver): implicated via orthology, IEA based on PYGL (Hsa), Pygl (Mmu), Pygl (Rno)

Disease: glycogen storage disease VI
A glycogen storage disease characterized by enlargement of the liver, moderately low blood sugar, elevated levels of acetone and other ketone bodies in the blood and moderate growth retardation.
Identifier: DOID:2754
Synonyms: glycogenosis 6; Glycogenosis Type VI; glycogenosis VI; Glycogen storage disease 6; glycogen storage disease type VI; GSD6
Parent terms: is a autosomal recessive disease; is a glycogen storage disease; is a liver disease
